Cell type: Revival stem cell, Intestinal crypt, Intestinal tumour
Species: Mus musculus
Database: CellMarker 2.0
Papers: Paracrine orchestration of intestinal tumorigenesis by a mesenchymal niche. Nature 2020 (PMID 32322056)
Tissue: Intestinal crypt
Condition: Intestinal tumour

Marker genes (2):
- Ly6a (lymphocyte antigen 6 family member A): reported as Sca-1; experiment (PMID 32322056)
- Clu (clusterin): experiment (PMID 32322056)
